# Dyskinesia with Orofacial Involvement, Autosomal Dominant

Organism: Rattus norvegicus
Source: Rat Genome Database disease ontology annotations
Evidence codes: ISO sequence orthology

Genes annotated directly (1):
- Adcy5 (adenylate cyclase 5): ISO from OMIM; ISO from ClinVar PMID:11310626

Identifier: DOID:9006115
Parent terms: is a Dyskinesia with Orofacial Involvement
